Transcription factor: Zfp110 (zinc finger protein 110)
Species: Mus musculus
Database: DoRothEA
Confidence scale: A (highest, curated) to E (lowest, predicted from motifs or co-expression)

Confidence C, negative mode of regulation (13):
- Cacna1d (calcium channel, voltage-dependent, L type, alpha 1D subunit)
- Nat1 (N-acetyl transferase 1)
- Nat2 (N-acetyltransferase 2 (arylamine N-acetyltransferase))
- Nat3 (N-acetyltransferase 3)
- Slc25a37 (solute carrier family 25, member 37)
- Tjp2 (tight junction protein 2)
- Tnfaip8 (tumor necrosis factor, alpha-induced protein 8)
- Zfp12 (zinc finger protein 12)
- Zfp263 (zinc finger protein 263)
- Zfp317 (zinc finger protein 317)
- Zfp397 (zinc finger protein 397)
- Zfp560 (zinc finger protein 560)
- Zscan18 (zinc finger and SCAN domain containing 18)
